Gene set: PMC7347010-mmc2.xlsx-Down Regulated Genename-Ensembl Genename
Species: Homo sapiens
Database: Enrichr library Rummagene signatures
Study: PMC7347010
Set type: gene sets mined from supplementary tables of open-access papers
Resource: https://rummagene.com/

Labelled down (415):
TM7SF3, GJA1, YBX3, NLRP12, CHP2, PCK2, ZNF878, STC2, IFITM2, LPCAT1, TDRP, KLKB1, TERF1, SORBS1, EPRS1, TNNT1, FOS, NFE2L1, CLDN7, SND1, NLGN4X, RAB25, KCNK5, H1-1, PRDX5,
RAP1GAP2, ITGB5, EDARADD, BCL2L1, GPR176, EPCAM, KLRG2, VCL, ZNF483, FBXL16, TNFRSF8, GCNT2, SLC7A3, SLC7A5, SCGB3A2, TBC1D1, SEZ6L2, CAPN1, SKA3, IRF6, TNFRSF10B, NPM1, CARD11, ARHGEF19, RPS8,
LPAR3, TNFRSF10C, PAK1, DSP, RPL10A, PPM1B, OLFML3, CDCP1, KDF1, PDLIM1, BSPRY, NMRK2, TRIB1, CD9, ARHGEF5, CLDN3, ICA1, PRSS8, IQGAP1, SPINT2, IMPDH2, ATF4, PRDX4, SLC16A1, ZNF506,
CLDN6, MORF4L2, RFLNB, TNFRSF10A, GFPT2, OLFM2, HSPA2, CHCHD10, PAWR, LSM4, TUNAR, PELI1, ITM2A, KIT, PRKY, CXADR, DDB2, ENO1, NEFL, SKIL, HEY2, FTL, SERPING1, ATP2A3, CRB3,
BAX, UTRN, PARP14, THY1, PDZD4, S100A11, SLC44A1, FGF19, RRM2B, SPTSSB, SLC2A3, MTHFD2, BBC3, RPS12, NANOGP1, PABPC1, CYP2S1, APOBEC3F, ZFP42, ID1, HES3, CBR1, SESN2, MYO6, CD74,
EMB, APP, EFR3A, JADE1, AZIN1, LARP1, H1-0, STC1, VLDLR, GPR160, VGF, CDS1, PKP2, COBL, POU3F4, ADCY2, PYGL, APELA, EIF4EBP1, SLC39A14, KCNS3, ZNF880, FAT3, BST2, ESRP1,
HEPH, CADPS2, COX7C, HHLA1, EIF3D, MRS2, TUBA4A, PATJ, ESYT2, TNFSF11, GNPTAB, GRB7, MT1X, ENO2, HTR7, NPM3, ZNF486, CNTN1, MAP7, PSME1, EGR1, NOCT, GALNT3, HTR1D, PIK3CD,
PRDX6, HSD11B2, IGFBP4, CBLC, RPL39L, GFPT1, TMEM158, SNRPN, UNC5D, PLPP2, CTSC, MEGF10, CAPG, SPATS2L, PGAM1, RABGAP1L, FLT1, TNFRSF10D, OSBPL10, DMKN, SALL2, ZNF735, NPTX1, EIF2AK4, TXN,
MARVELD3, AEN, VASH2, MYO1E, DCLK1, PIM2, POU5F1, ARFGEF3, TC2N, CD24, PPL, RAI14, ZBTB3, DNASE2, PHC1, EEF1A1P5, SERPINB9, UGT8, NANOGP8, CHAC1, PMAIP1, CECR2, PGAM4, FOXD3, TMEM132B,
CDKN1A, VSNL1, TLE2, PSAP, USO1, PSMB8, CDC50B, SOCS1, USP9X, FRAT2, HAPLN3, BTF3, PHLDA3, IFITM1, EDIL3, TAP1, HSD17B4, APOBEC3H, TTC9, SMPDL3B, SERINC5, AP1S2, DPEP3, ASCC3, GAL,
FOXI3, MACC1, AKIRIN1, ECPAS, SLC39A10, CKMT1B, FXYD5, PLAAT5, F11R, PDPN, IDO1, EEF1A1, MAD2L2, CLU, HCFC1R1, LAD1, OGDHL, FAM169A, CD200, XBP1, RPL22L1, NLGN4Y, TMEM47, FLNB, AR,
CGNL1, RPL3, PRKCQ, POLR3G, FHIP1A, SIRT1, HLA-DOA, PLAAT3, PCBP1, ZNF532, SPP1, MFGE8, SLC6A6, INPP5D, MDN1, PMVK, NANOG, RBPMS2, FOSL1, VAMP8, SCNN1A, RCC2, RAC3, TENT5B, BICDL2,
UTF1, FRAS1, ALPL, CCN1, HK1, DDIT4, KIF1A, ZC3HAV1, RAB20, EZR, SBK1, ST14, GRID2, RBM47, RGL3, ZMAT4, LIMA1, POU5F1B, LARGE2, SINHCAF, PLS1, CDH3, ZSCAN10, CLIC4, UCHL1,
DHRS3, NAV2, GULP1, TALDO1, APOE, RASL11B, IRF2BPL, OCLN, AP1M2, NDUFS5, DNMT3B, DUT, HS3ST5, APOBEC3B, TARS1, ACOT9, ZNF679, EPS8L2, PABPC3, RAB19, PRDM14, AASS, KDR, SYT6, CDC50A,
TESMIN, GRIN2D, FGF2, TRIML2, TXNIP, GRHL2, MT2A, DDAH1, SPART, TSTD1, CKMT1A, TSHZ3, USP28, RPL12, SCRN1, DSG2, PRR36, LAPTM4B, DPPA4, PODXL, P3H2, ZNF722, DPPA2, WWC2, PRKX,
KRT18, APOBEC3G, CKB, RAB17, CCDC169, ENPP1, OBSL1, PLP1, RBPJ, PHGDH, SCG3, IFITM3, ADAMTS16, SPINT1, LAMC1, C1GALT1, RARRES2, PGK1, VRTN, TMEM125, ADAR, INHBE, FOXH1, GARIN1B, EIF2AK2,
TFE3, PTPRF, ZNF770, PGM1, MAL2, PAPSS1, SNURF, UGP2, PFKP, S100A10, CDH1, CEBPZOS, APOBEC3D, SLC2A14, CEBPB
